hsa-miR-124-5p
Homo sapiens, DIANA-TarBase v9

Targets supported by HITS-CLIP (584):
A2M, ABCB6, ABCC9, ACTL6A, ACVR2A, ADAM22, ADAMTS9, ADCY1, ADCY3, ADD2, ADGRB1, ADGRL1, AFF2, AFG3L2, AGPAT5, AHCYL2, AKAP11, AMER2, AMMECR1L, ANKRD28, ANKRD52, ANO6, ANP32B, ANXA5, AP1B1,
AP2B1, AP3M1, AP3M2, APLP1, ARHGAP26, ARHGAP29, ARHGAP32, ARID1A, ARID4B, ARRDC3, ASH1L, ASIC2, ASNS, ASTN1, ATCAY, ATM, ATP5PB, ATP6AP1, ATP6V0D1, ATP6V1A, ATP6V1B2, ATP6V1D, ATP6V1G2-DDX39B, ATP6V1H, ATP7A,
ATP8A2, ATXN1L, BASP1, BCAN, BCL2L2-PABPN1, BCLAF1, BHLHE41, BIRC6, BRCC3, BRINP1, BTRC, C18orf54, C1orf50, C1S, CAB39, CACNA1E, CACNA2D1, CACNA2D2, CACNB1, CADPS2, CANX, CAP2, CASC3, CASD1, CASK,
CBL, CCNK, CDC40, CDH10, CDH6, CDIPT, CDYL, CEP97, CERS5, CHD3, CHD5, CHD7, CHD9, CHMP1A, CHRM3, CHST2, CIT, CLASP2, CLEC16A, CLOCK, CLTC, CLVS2, CNBP, CNOT2, COG3,
COPA, CORO1B, CPLX2, CPSF2, CRELD1, CRKL, CRTC1, CRYBG3, CS, CSMD3, CTNNA2, CTTNBP2, CUEDC2, CUL3, CUX2, CYFIP2, DDX3X, DDX3Y, DDX6, DENND1A, DIP2B, DMXL2, DNAJC6, DNM1, DOCK10,
DOCK7, DOP1B, DST, DUSP3, EDRF1, EEPD1, EGLN1, EHD1, EHMT2, EID3, EIF3D, EIF4ENIF1, EIF5A2, ELOVL6, EMC1, EMC2, ENKUR, ENSG00000258311, ENSG00000261147, ENSG00000283580, ENSG00000284820, ENSG00000285218, ENSG00000285943, ENSG00000287856, ENSG00000288550,
ENSG00000288725, ENSG00000289720, EP300, EPAS1, EPB41L1, EPG5, EPHX4, ERBIN, ERG28, ESD, ETV5, EXOC5, FAIM, FAM171B, FAR1, FBP1, FBXL18, FBXO2, FBXO38, FEM1B, FGF13, FIP1L1, FLCN, FLII, FLT1,
FMR1, FOCAD, FRAS1, FSCN1, FSTL5, FTSJ3, FUBP1, G3BP1, GAP43, GAS7, GATAD2B, GLB1L2, GLCE, GLG1, GMFB, GMPR, GNAO1, GNAQ, GNB4, GPNMB, GPR107, GPS1, GRIA3, GRIN2A, GRM3,
GSPT2, GTF2H1, HAPSTR1, HDAC9, HECW2, HERC2, HIPK2, HIPK3, HIRA, HMGB2, HNRNPH2, HNRNPM, HOMER1, HRH1, HSP90AB1, HSPA4L, HTR1A, HUWE1, ICA1, IER3, INAFM2, INO80E, INPP4A, INPP5A, INPP5D,
INTS11, IP6K2, IPO9, IQSEC1, ITCH, ITM2B, ITPR1, IVNS1ABP, JAK1, KALRN, KANSL2, KAT6A, KAT6B, KCNH7, KCNJ4, KCNMB4, KCNT1, KCNT2, KDM2A, KDM2B, KDM3B, KDSR, KIAA0586, KIAA1549L, KIDINS220,
KIF5B, KIF5C, KIRREL3, KIT, KLF9, KTN1, LAMA5, LAP3, LARP4B, LIN54, LIN7A, LMO4, LNPEP, LOC128092246, LOC128125822, LRP1, LRP1B, LRP2, LRRC3B, LRRC8D, LRRCC1, LTBP1, LTBP4, LYSET, MACF1,
MADD, MAN2A1, MAP1B, MAP2, MAPK8IP3, MAPRE2, MARK3, MATR3, MBD2, MBNL2, MCU, MED13L, MED16, MED26, MED31, MEMO1, MICAL3, MID1, MON2, MORC2, MORC3, MRAS, MSI1, MSRB1, MTDH,
MTIF2, MTMR6, MTSS1, MYCBP2, MYO10, MYO1E, MYO6, MYOM1, MYT1L, N4BP2L1, NACC2, NBEA, NCALD, NCKIPSD, NCOA7, NCOR2, NDFIP2, NDUFB3, NEMF, NEXMIF, NIF3L1, NIPA2, NLN, NOTCH3, NPNT,
NR2C2, NR2F1, NT5C3B, NT5DC3, NTM, NTSR1, NUCB1, NUDT21, OLFM1, OLFML2A, PABPN1, PACS1, PAICS, PAPSS1, PCDH19, PDE1B, PDE1C, PDE4A, PDZD4, PDZRN3, PER2, PFKM, PFKP, PGBD5, PGRMC1,
PGRMC2, PHF20, PI4KA, PIAS1, PICALM, PIGS, PIK3CA, PINK1, PIR, PKP4, PLA1A, PLD3, PLEKHA1, PLEKHA6, PLEKHH1, PLEKHH2, PLK2, PLXNA1, PLXNA4, PNMA1, POLR1A, POLR2B, POLR3A, POLR3H, POMK,
PPFIA2, PPP1R1B, PPP4R2, PPP5C, PPP6R2, PRDM4, PRICKLE1, PRKCE, PRKDC, PRKG1, PROX1, PRPF6, PRPF8, PRRC2C, PSD2, PSD3, PSMC6, PSMD7, PSME4, PTCD3, PTP4A1, PTP4A2, PTPN4, PTPRD, PTPRF,
PTPRG, PTPRZ1, PURA, PUS3, QDPR, R3HDM1, RAB21, RAB5B, RAB7A, RABGAP1L, RACK1, RAPGEF4, RASGRF1, RBBP6, RBM4, RDH5, RDX, REV3L, RGS2, RGS4, RIMBP2, RIMS2, RIPOR2, RNF10, RNMT,
ROCK1, RPL36A-HNRNPH2, RSL24D1, RSPRY1, RTL8B, RTL8C, RYR2, SALL2, SAMD4A, SCFD2, SCN2A, SCN8A, SEC14L1, SEMA6A, SEPTIN8, SERINC5, SETD3, SF3B1, SF3B4, SFPQ, SFXN1, SFXN3, SGIP1, SHOC2, SIKE1,
SLAIN1, SLC18B1, SLC1A2, SLC1A4, SLC29A4, SLC30A4, SLC4A10, SLC6A1, SLC7A14, SLITRK4, SLU7, SMARCA2, SMC1A, SMCHD1, SMIM14, SMU1, SON, SORL1, SORT1, SOX11, SOX4, SOX5, SOX9, SP4, SPCS3,
SPICE1, SPIN1, SPTAN1, SPTY2D1, SRP68, SRPRA, SS18, ST8SIA5, STAT1, STAT3, STAT6, STOML1, STX1A, STX1B, SUCO, SULT1C4, SUPT5H, SUPT6H, SUPV3L1, SV2B, SYNE1, SYNJ1, SYT1, TACC2, TANC2,
TASOR, TASP1, TBL1XR1, TCF7L2, TEKT1, TFRC, TGM2, THOC7, THSD7A, TJP1, TLE4, TLE5, TLN1, TLN2, TM9SF2, TM9SF4, TMED9, TMEM131, TMEM132B, TMEM240, TMOD2, TNKS, TNPO1, TNRC6C, TNS1,
TOPORS, TPI1, TPK1, TPST1, TRAPPC3, TRIM44, TRIO, TSC2, TSLIG3B, TTI1, TTPAL, TUB, TUBB4B, U2AF2, UBE2H, UBE2I, UBE2O, UBE2QL1, UBR4, UBXN2B, UQCRFS1, USP11, USP33, USP8, USP9X,
UTRN, VIRMA, VPS13A, VPS13D, VPS35, VWA2, WASHC4, WDR33, WDR43, WDR91, WNK2, XRN1, YAF2, YARS1, YPEL4, ZBTB18, ZBTB41, ZC3H13, ZDHHC17, ZEB2, ZFR, ZFX, ZKSCAN8, ZMIZ1, ZNF14,
ZNF281, ZNF639, ZNF652, ZNF704, ZNF776, ZNFX1, ZRANB1, ZSWIM6, ZZEF1

Targets supported by HITS-CLIP, PAR-CLIP (18):
ARIH1, B3GNT2, CARM1, DDX39B, DYNC1H1, FADS2, HTT, KLHDC10, LARP1, MED22, NF1, NUCKS1, PCF11, PUM2, PWWP2A, QSER1, RNF213, SCAF8

Targets supported by PAR-CLIP (69):
ACIN1 AGO2 AMOTL2 AP1G1 APP ARL5B BRD2 BTBD7 CCN2 CDK13 CDS1 CRYZ DAG1 EEF2 ELAVL1 EPC2 FBXO28 FOXG1 FSTL1 GCNT4 GGCT GPI HECTD1 HK2 HNRNPA2B1
IGF2BP2 ILF3 ITGA6 KHSRP MAS1 MDM2 MSN MT-ND1 NCOA2 NUP205 NUP58 OSBPL6 OTOF PELI2 PLAG1 PPP1CC PPP3CA PPP6R1 PTK7 RAF1 RBM19 RNF123 RNF139 RSF1 RTN3
SERTAD2 SFTPC SLC1A5 SLTM SMG1 SMIM33 SPINT2 STX7 TNRC6A TTN TUBB UBTD2 USO1 USP31 WDR1 ZIC3 ZMYM3 ZNF462 ZNF677
